Organism: Homo sapiens
Source: Harmonizome dataset GO Biological Process Annotations
Set type: biological process
Association: gene-biological process associations from curated gene annotations
Measurement: association by literature curation

Genes (12):
ENPP1, GRB10, GSK3A, LMBRD1, MZB1, OSTN, PEA15, PID1, PRKAA1, PRKCA, SELENOS, TNF

Gene list: negative regulation of glucose import
Any process that stops, prevents, or reduces the frequency, rate or extent of the import of the hexose monosaccharide glucose into a cell or organelle. (Gene Ontology, GO_0046325)
Link: http://amigo.geneontology.org/amigo/term/GO:0046325
